ST6GALNAC1
Homo sapiens, miEAA, miRTarBase mature

microRNAs (10):
hsa-miR-3155a hsa-miR-3155b hsa-miR-335-5p hsa-miR-3686 hsa-miR-4645-5p hsa-miR-4652-3p hsa-miR-4673 hsa-miR-4743-3p hsa-miR-484 hsa-miR-605-5p
